Organism: Schizosaccharomyces pombe
Source: Gene Ontology annotations
Aspect: biological process
Evidence codes: IEA electronic annotation; IMP mutant phenotype

Genes annotated directly (3):
- fft1 (histone chaperone/ATP-dependent chromatin remodeller Fft1): involved in, IEA
- fft2 (protein Fft2): involved in, IMP PMID:26902262; IEA
- fft3 (protein Fft3): involved in, IMP PMID:26902262; IEA

Further genes annotated to more specific terms (1):
- set1 (histone H3-K4 methyltransferase Set1)

GO term: transposable element silencing
Any process that decreases the frequency, rate or extent of transposable element expression. Includes both DNA transposons and retrotransposons.
Identifier: GO:0010526
Synonyms: negative regulation of transposition, RNA-mediated
Parent terms: is a negative regulation of gene expression
Regulates: negatively regulates retrotransposition
Child terms with annotated genes: transposable element silencing by heterochromatin formation (1)
